# seminiferous tubule epithelium

Organism: Mus musculus
Source: Alliance of Genome Resources curated wild-type expression
Aspect: anatomical structure

Genes expressed here (37):
- Adh7 (alcohol dehydrogenase 7 (class IV), mu or sigma polypeptide): (TS28, RNA in situ) PMID:8892527
- Aqp7 (aquaporin 7): (TS28, immunohistochemistry) PMID:16339044
- Arnt (aryl hydrocarbon receptor nuclear translocator): (TS28, RNA in situ) PMID:9545558
- Atf7ip (activating transcription factor 7 interacting protein): (TS28, RNA in situ) PMID:10777215
- Cfap161 (cilia and flagella associated protein 161): (TS28, RNA in situ) PMID:34172766
- Csrp2 (cysteine and glycine-rich protein 2): (TS28, RNA in situ) PMID:11748300
- Dip2a (disco interacting protein 2 homolog A): (TS28, knock-in reporter) PMID:26605542
- Dkkl1 (dickkopf-like 1): (TS28, RNA in situ) PMID:10570958
- Epas1 (endothelial PAS domain protein 1): (TS28, RNA in situ) PMID:9545558
- Espn (espin): (TS28, immunohistochemistry) PMID:15855039
- Foxj2 (forkhead box J2): (TS28, northern) PMID:11025217
- Fscb (fibrous sheath CABYR binding protein): (TS28, immunohistochemistry) PMID:17855365
- Gba1 (glucosylceramidase beta 1): (TS27, RNA in situ) PMID:11749048
- H3f3a (H3.3 histone A): (TS28, RNA in situ) PMID:9415489
- Hif1a (hypoxia inducible factor 1, alpha subunit): (TS28, RNA in situ) PMID:9545558
- Hspg2 (perlecan (heparan sulfate proteoglycan 2)): (TS28, immunohistochemistry) PMID:22222602
- Htt (huntingtin): (TS28, RNA in situ) PMID:8528205
- Kncn (kinocilin): (TS28, immunohistochemistry) PMID:15855039
- Lamc3 (laminin gamma 3): (TS28, immunohistochemistry) PMID:22222602
- Lrrk2 (leucine-rich repeat kinase 2): (TS28, RNA in situ) PMID:20403420
- Med1 (mediator complex subunit 1): (TS28, RNA in situ) PMID:9325263
- Mif (macrophage migration inhibitory factor (glycosylation-inhibiting factor)): (TS28, immunohistochemistry) PMID:10473131
- Nanos3 (nanos C2HC-type zinc finger 3): (TS28, immunohistochemistry) PMID:19818747
- Nkd1 (naked cuticle 1): (TS28, RNA in situ) PMID:15546883
- Nkx1-2 (NK1 homeobox 2): (TS28, RNA in situ) PMID:10681422
- Pbx4 (pre B cell leukemia homeobox 4): (TS28, RNA in situ) PMID:11335119
- Pde8a (phosphodiesterase 8A): (TS28, RNA in situ) PMID:9671792
- Piwil2 (piwi-like RNA-mediated gene silencing 2): (TS28, RNA in situ) PMID:19114715; (TS28, immunohistochemistry) PMID:19114715
- Plag1 (pleiomorphic adenoma gene 1): (TS28, RNA in situ) PMID:15606491
- Pou5f1 (POU domain, class 5, transcription factor 1): (TS28, immunohistochemistry) PMID:9507072
- Scara5 (scavenger receptor class A, member 5): (TS28, immunohistochemistry) PMID:23499552
- Sh3gl2 (SH3-domain GRB2-like 2): (TS28, RNA in situ) PMID:10816441
- Sh3gl3 (SH3-domain GRB2-like 3): (TS28, RNA in situ) PMID:10816441
- Smarca1 (SNF2 related chromatin remodeling ATPase 1): (TS28, RNA in situ) PMID:11359880
- Stra6 (stimulated by retinoic acid gene 6): (TS28, immunohistochemistry) PMID:9203140
- Stra8 (stimulated by retinoic acid gene 8): (TS28, immunohistochemistry) PMID:9203140
- Wnt1 (WNT family member 1): (TS28, RNA in situ) PMID:15546883

Identifier: EMAPA:35761
Parent terms: is a male reproductive system epithelium; part of seminiferous tubule
